Set: Benign neoplasm of other female genital organs
Species: Homo sapiens
Database: Enrichr library PheWeb 2019
Set type: genes mapped to variants associated with a trait
Resource: http://pheweb.sph.umich.edu/

Genes (21):
CAMK2N1, CSMD2, DMGDH, EDNRB, EEIG2, EGFL6, GOLPH3, ITPRID1, KIF16B, KLHL14, MACROD2, MYO16, NR4A2, OR4A5, PPFIBP1, RASGEF1C, SERPINI1, SLC4A4, TICRR, YAE1, ZNF716
